# rko

Organism: Homo sapiens
Source: Harmonizome dataset GeneRIF Biological Term Annotations
Set type: biological term
Association: gene-biological term associations from literature-supported statements describing functions of genes
Measurement: association by literature curation

Genes (9):
- CSE1L (chromosome segregation 1 like)
- DPYD (dihydropyrimidine dehydrogenase)
- GADD45A (growth arrest and DNA damage inducible alpha)
- H2AX (H2A.X variant histone)
- PARG (poly(ADP-ribose) glycohydrolase)
- SP1 (Sp1 transcription factor)
- SP3 (Sp3 transcription factor)
- SP4 (Sp4 transcription factor)
- TP53 (tumor protein p53)
